# neurotransmitter receptor regulator activity

Organism: Drosophila melanogaster
Source: Gene Ontology annotations
Aspect: molecular function
Evidence codes: IDA direct assay

A molecular function that directly (via physical interaction or direct modification) activates, inhibits or otherwise modulates the activity of a neurotransmitter receptor. Modulation of activity includes changes in desensitization rate, ligand affinity, ion selectivity and pore-opening/closing.

Genes annotated directly (1):
- stg1 (stargazin-like protein): enables, IDA PMID:16818877

Further genes annotated to more specific terms (1):
qvr

Identifier: GO:0099602
Parent terms: is a signaling receptor regulator activity
Child terms with annotated genes: acetylcholine receptor regulator activity (1)
